2-Amino-2-deoxy-4-O-beta-D-galactopyranosyl-D-glucose (HMDB06591)
Homo sapiens, Enrichr library HMDB Metabolites

Set type: enzymes and proteins linked to a metabolite
Resource: http://www.hmdb.ca/downloads

Genes (25):
ABO, B3GALNT1, B4GALNT1, CHSY1, CSS2, CSS3, GALNT1, GALNT10, GALNT12, GALNT14, GALNT15, GALNT16, GALNT17, GALNT18, GALNT2, GALNT3, GALNT4, GALNT5, GALNT6, GALNT7, GALNT8, GALNT9, GALNTL5, GBGT1, OGT
